Organism: Schizosaccharomyces pombe
Source: PomBase single-locus phenotype annotations

Genes whose perturbation gives this phenotype (8):
- ash2 (Set1C complex and Lid2 complex subunit Ash2-trithorax family): ash2delta (deletion, quantitative PCR) PMID:25356590
- cut8 (nuclear proteasome tethering factor Cut8): cut8(1-72) (partial_amino_acid_deletion, Overexpression, reporter gene assay) PMID:24710126
- htb1 (histone H2B Htb1): htb1-K119R (amino_acid_mutation, Not assayed or wild type, Western blot assay) PMID:17363370
- sdc1 (Set1C complex and Lid2 complex subunit, Dpy-30 domain Sdc1): sdc1delta (deletion, quantitative PCR) PMID:25356590
- rpt3 (proteasome regulatory subunit Rpt3): rpt3-1 (partial_amino_acid_deletion, Not assayed or wild type, reporter gene assay) PMID:24710126
- shg1 (Set1C complex subunit Shg1): shg1delta (deletion, quantitative PCR) PMID:25356590
- msc1 (Swr1 complex histone demethylase subunit Msc1): msc1delta (deletion, transcript expression level) PMID:19693008
- set1 (histone H3-K4 methyltransferase Set1): set1-RRM1delta (fusion_or_chimera, Knockdown, quantitative PCR) PMID:25356590

Further genes annotated to more specific terms (23):
ubp3, brl1, paf1, epe1, SPOM_SPBC215.06C, lsd1, spc34, cut3, lsd2, eri1, ies4, rfp1, brl2, rhp6, gcn5, mst2, atf1, hos2, leo1, shf1, sir2, iec1, clr3

Phenotype: increased chromatin silencing at centromere
A cellular process phenotype observed in the vegetative growth phase of the life cycle in which chromatin silencing at centromeric regions is increased.
Identifier: FYPO:0005071
Synonyms: increased chromatin silencing at centromere during vegetative growth
Parent terms: is a abnormal chromatin silencing at centromere; is a increased chromatin silencing
Child terms with annotated genes: increased chromatin silencing at centromere inner repeat (4); increased chromatin silencing at centromere outer repeat (20)
